Organism: Homo sapiens
Source: Harmonizome dataset GlyGen Glycosylated Proteins
Set type: glycan
Association: protein-ligand (chemical) associations curated from protein association studies
Measurement: association by literature curation

Genes (10):
- ACE2 (angiotensin converting enzyme 2)
- CD47 (CD47 molecule)
- FN1 (fibronectin 1)
- ITGAV (integrin subunit alpha V)
- KLK3 (kallikrein related peptidase 3)
- LAMP1 (lysosome associated membrane protein 1)
- LAMP2 (lysosome associated membrane protein 2)
- NCAN (neurocan)
- SSR1 (signal sequence receptor subunit 1)
- VTN (vitronectin)

Set: G03574QJ
Link: https://glygen.org/glycan/G03574QJ
